# carboxylesterase activity

Organism: Xenopus tropicalis
Source: Gene Ontology annotations
Aspect: molecular function
Evidence codes: IBA biological aspect of ancestor; IEA electronic annotation

Catalysis of the reaction: a carboxylic ester + H2O = a carboxylate + an alcohol + H+.

Genes annotated directly (1):
- ovca2 (OVCA2, serine hydrolase domain containing): enables, IEA

Genes annotated directly: enables, IBA (8):
ces2, ces2.2, ces2.3, ces2.4, ces2.6, ces2.8, LOC100493819, LOC116410405

Identifier: GO:0106435
Parent terms: is a carboxylic ester hydrolase activity
